# trequinsin

Organism: Homo sapiens
Source: DSigDB
Evidence: PubChem bioassay activity

Targets (8):
- ATAD5 (ATPase family AAA domain containing 5): Potency 12.99 uM
- CBX1 (chromobox 1): Potency 35.4813 uM
- PDE4B (phosphodiesterase 4B)
- TDP1 (tyrosyl-DNA phosphodiesterase 1): Potency 11.2202 uM; Potency 12.5893 uM
- NFKB1 (nuclear factor kappa B subunit 1): Potency 5.6234 uM
- EHMT2 (euchromatic histone lysine methyltransferase 2): Potency 8.9125 uM; Potency 21.1923 uM
- MAPK1 (mitogen-activated protein kinase 1): Potency 12.5893 uM
- CYP2C9 (cytochrome P450 family 2 subfamily C member 9): Potency 1.2589 uM
